Compound: 6,7-Dimethyl-2-phenylquinoxaline
Species: Homo sapiens
Database: DSigDB
Evidence: PubChem bioassay activity

Targets (9):
- CASP3 (caspase 3)
- ATAD5 (ATPase family AAA domain containing 5): Potency 1.4068 uM; Potency 1.6353 uM
- SENP8 (SUMO peptidase family member, NEDD8 specific)
- SENP6 (SUMO specific peptidase 6)
- SMN2 (survival of motor neuron 2, centromeric): Potency 5.0119 uM
- NPC1 (NPC intracellular cholesterol transporter 1): Potency 1.2589 uM
- RAB9A (RAB9A, member RAS oncogene family): Potency 0.7943 uM
- SENP7 (SUMO specific peptidase 7)
- NR0B1 (nuclear receptor subfamily 0 group B member 1)
